Organism: Homo sapiens
Source: Probes & Drugs

Targets (18):
- ABL1 (ABL proto-oncogene 1, non-receptor tyrosine kinase): biochemical pActivity 7.6
- ALK (ALK receptor tyrosine kinase): biochemical pActivity 7.3
- AURKA (aurora kinase A): biochemical pActivity 7.24
- CSNK2A2 (casein kinase 2 alpha 2): biochemical pActivity 8.57
- FGFR1 (fibroblast growth factor receptor 1): biochemical pActivity 7.3
- FGR (FGR proto-oncogene, Src family tyrosine kinase): biochemical pActivity 7.48
- FLT3 (fms related receptor tyrosine kinase 3): biochemical pActivity 7.35
- FLT4 (fms related receptor tyrosine kinase 4): biochemical pActivity 7.4
- JAK1 (Janus kinase 1): inhibitor; biochemical pActivity 8.52; cellular pActivity 6.58
- JAK2 (Janus kinase 2): inhibitor; biochemical pActivity 8.52; cellular pActivity 7.91
- JAK3 (Janus kinase 3): inhibitor; biochemical pActivity 6.66; cellular pActivity 5.7
- KDR (kinase insert domain receptor): biochemical pActivity 7.66
- LIMK1 (LIM domain kinase 1): biochemical pActivity 7.2
- NTRK1 (neurotrophic receptor tyrosine kinase 1): biochemical pActivity 7.46
- PRKCZ (protein kinase C zeta): biochemical pActivity 6.7
- RET (ret proto-oncogene): biochemical pActivity 7.34
- SIK1 (salt inducible kinase 1): biochemical pActivity 6.72
- TYK2 (tyrosine kinase 2): cellular pActivity 6.62

Compound: PMID24359159C19a
